Organism: Homo sapiens
Source: DGIdb

Targets (5):
- NR3C1 (nuclear receptor subfamily 3 group C member 1): agonist; ChEMBL, GuideToPharmacology, TdgClinicalTrial
- NFE2L2 (NFE2 like bZIP transcription factor 2): DTC
- HIF1A (hypoxia inducible factor 1 subunit alpha): DTC
- AR (androgen receptor): DTC
- ANXA1 (annexin A1): TEND

Compound: DESOXIMETASONE
